Gene set: DNM1
Species: Homo sapiens
Database: Harmonizome dataset Hub Proteins Protein-Protein Interactions
Description: dynamin 1. This gene encodes a member of the dynamin subfamily of GTP-binding proteins. The encoded protein possesses unique mechanochemical properties used to tubulate and sever membranes, and is involved in clathrin-mediated endocytosis and other vesicular trafficking processes. Actin and other cytoskeletal proteins act as binding partners for the encoded protein, which can also self-assemble leading to stimulation of GTPase activity. More than sixty highly conserved copies of the 3' region of this gene are found elsewhere in the genome, particularly on chromosomes Y and 15. Alternatively spliced transcript variants encoding different isoforms have been described. [provided by RefSeq, Jul 2008] (NCBI Entrez Gene Database, 1759)
Link: http://www.ncbi.nlm.nih.gov/gene/1759
Set type: hub protein
Association: protein-hub protein associations from aggregated protein-protein interaction data
Measurement: association by data aggregation

Genes (99):
AAT2, ABCF1, ABI1, ABL1, ACO1, AHSA1, AMPH, AP1B1, AP2A2, APP, ARRB1, ASB13, ATP6V1B1, ATP6V1E1, BIN1, CABIN1, CAPZB, CASK, CAV1, CCT8, CDK1, CDK2, CDK5, CEP126, CLIC3,
CLIC4, CLINT1, CTTN, DLG4, DNM1, DNMBP, DYRK1A, EPS15, FER, FNBP1, FUT2, GCC1, GRB2, GRIN1, GRIN2B, GRIN2D, GRM1, GSK3B, HIPK3, HOMER2, ITSN1, KCNH2, MAP3K10, MAPK8, MED31,
MOB4, NABP1, NCK1, NCK2, NEDD4, NME2, NPR1, NR4A2, PACSIN1, PACSIN2, PACSIN3, PDCD1, PFKFB3, PFKM, PFN2, PIAS1, PIK3R1, PIN4, PLCG1, PMM1, PPP3CA, PRKCA, PRKCB, PRKCE, PRKCG,
PRKG1, PRNP, RACK1, REEP5, RO60, RTN1, SH3GL1, SH3GL2, SH3GL3, SH3GLB1, SIRT2, SNAP25, SNX9, SPSB1, SRC, SSTR2, THRB, TIMM50, TRIM21, TUBA1A, UBASH3A, UBE2DNL, USP7, YWHAB
